metabolism of xenobiotics by cytochrome p450
Homo sapiens, Harmonizome dataset KEGG Pathways

Link: http://www.genome.jp/kegg/pathway/hsa/hsa00980.html
Set type: pathway
Association: protein-pathway associations from curated pathways
Measurement: association by literature curation

Genes (70):
AKR1C3, CYP2C8, GSTM4, CYP2C9, GSTM3, GSTZ1, UGT1A9, UGT1A7, CYP2E1, ALDH1A3, GSTK1, UGT1A1, UGT2A3, ADHFE1, MGST1, GSTA2, ALDH3B2, ADH1B, CYP3A5, GSTA4, MGST2, GSTM5, UGT1A3, GSTA1, AKR1C4,
UGT2B15, CYP2C18, UGT2B4, ADH1C, UGT2B10, UGT2B28, AKR1C1, UGT1A5, GSTT1, CYP2F1, GSTP1, UGT1A8, CYP1A2, GSTA5, UGT2B11, ADH4, CYP3A7, UGT1A10, GSTM2, UGT2B17, ADH7, GSTT2, ADH5, GSTM1, AKR1C2,
CYP1B1, CYP2B6, UGT1A4, UGT2B7, CYP2C19, ALDH3A1, ADH1A, ALDH3B1, CYP3A4, DHDH, GSTO2, UGT1A6, CYP2S1, MGST3, EPHX1, GSTA3, ADH6, UGT2A1, CYP1A1, CYP3A43
